# steroid 17-alpha-monooxygenase activity

Organism: Mus musculus
Source: Gene Ontology annotations
Aspect: molecular function
Evidence codes: IBA biological aspect of ancestor; IDA direct assay; IEA electronic annotation; IMP mutant phenotype; ISO sequence orthology; ISS sequence or structural similarity

Catalysis of the reaction: a C21-steroid + O2 + reduced [NADPH--hemoprotein reductase] = a 17alpha-hydroxy-C21-steroid + H+ + H2O + oxidized [NADPH--hemoprotein reductase].

Genes annotated directly (2):
- Cyp17a1 (cytochrome P450, family 17, subfamily a, polypeptide 1): enables, IDA (occurs in endoplasmic reticulum membrane) PMID:15169901; IDA (part of androgen biosynthetic process) PMID:15169901; IMP PMID:15169901; IMP (part of androgen biosynthetic process) PMID:15169901; 7 more
- Cyp46a1 (cytochrome P450, family 46, subfamily a, polypeptide 1): enables, IEA

Identifier: GO:0004508
Synonyms: steroid 17-alpha-hydroxylase activity; steroid 17-alpha-hydroxylase-C17-20 lyase activity
Parent terms: is a steroid hydroxylase activity; is a oxidoreductase activity, acting on paired donors, with incorporation or reduction of molecular oxygen, reduced flavin or flavoprotein as one donor, and incorporation of one atom of oxygen
